Therapeutic Target Database, clinical trial target

Drugs by highest clinical status
Phase 2: AGN-2979 (modulator)
Phase 1: KAR5585
Investigative: 6-fluorotryptophan (inhibitor); fenclonine (inhibitor); alpha-propyldopacetamide (inhibitor)

Function: Responsible for addition of the -HO group (hydroxylation) to the 5 position to form the amino acid 5-hydroxytryptophan (5-HTP), which is the initial and rate-limiting step in the synthesis of the neurotransmitter serotonin.
EC number: EC 1.14.16.4
Class: Paired donor oxygen oxidoreductase
Synonyms: Tryptophan 5-monooxygenase 1; TRPH; TPRH
Gene: TPH1
Target: Tryptophan 5-hydroxylase 1 (TPH1)
